Organism: Mus musculus
Source: miEAA, miRWalk GO mature

microRNAs (3):
mmu-miR-19b-3p, mmu-miR-301b-3p, mmu-miR-223-3p

microRNA set: GO0030299 intestinal cholesterol absorption
